Pectoralis hypoplasia
Homo sapiens, Human Phenotype Ontology gene annotations

Underdevelopment of the pectoral muscle.

Identifier: HP:0008998
Synonyms: Hypoplastic pectoral muscle; Small pec muscle; Underdeveloped pec muscle
Parent terms: is a Pectoral muscle hypoplasia/aplasia; is a Hypoplasia of the musculature

Genes with this phenotype in their diseases (2):
- MYMK (myomaker, myoblast fusion factor): Carey-Fineman-Ziter syndrome 1 (OMIM:254940, 6/9)
- SALL4 (spalt like transcription factor 4): Duane-radial ray syndrome (OMIM:607323, 1/13)
